# Sterility, Postpartum

Organism: Homo sapiens
Source: DisGeNET, all sources
Class: Pathologic Function

Score 0.3 or more (28):
AR, BMAL1, CEBPA, CEBPB, CCN2, CYP17A1, CYP19A1, DHFR, ESR1, ESR2, FSHB, NR5A2, LEP, LEPR, LHB, LIF, MTHFR, PAPPA, MAPK1, MAPK3, PRL, SMO, NR2F2, TP53, NR1I2,
CACNA2D2, ADIPOR1, ADIPOR2

UMLS: C0038279
